Organism: Homo sapiens
Source: DSigDB
Evidence: kinase inhibitor profiling, GSK panel

Targets (2):
- PDGFRA (platelet derived growth factor receptor alpha): 11.01% of control activity at 1uM; 13.79% of control activity at 1uM
- ABL1 (ABL proto-oncogene 1, non-receptor tyrosine kinase): 13.75% of control activity at 0.1uM; 12.81% of control activity at 0.1uM; 14.78% of control activity at 0.1uM; 5.27% of control activity at 1uM

Compound: GW811168X
